GO term: cyclin K-CDK13 complex
Species: Sus scrofa
Database: Gene Ontology annotations
Description: A protein complex consisting of cyclin Kand cyclin-dependent kinase 13 (CDK13). Cyclins are characterized by periodicity in protein abundance throughout the cell cycle. Cyclin-dependent kinases represent a family of serine/threonine protein kinases that become active upon binding to a cyclin regulatory partner.
Identifier: GO:0002945
Parent terms: is a cyclin-dependent protein kinase holoenzyme complex
Aspect: cellular component
Evidence codes: IEA electronic annotation

Genes annotated directly (2):
- CCNK (cyclin K): part of, IEA
- CDK13 (cyclin dependent kinase 13): part of, IEA
